micturition
Homo sapiens, Gene Ontology annotations

The regulation of body fluids process in which parasympathetic nerves stimulate the bladder wall muscle to contract and expel urine from the body.

Identifier: GO:0060073
Synonyms: urination; urine voiding
Parent terms: is a renal system process; is a excretion
Child terms with annotated genes: smooth muscle contraction involved in micturition (2); synaptic transmission involved in micturition (4)
Aspect: biological process
Evidence codes: IDA direct assay; IEA electronic annotation

Genes annotated directly (3):
- KCNMA1 (potassium calcium-activated channel subfamily M alpha 1): involved in, IDA PMID:11641143
- SCN11A (sodium voltage-gated channel alpha subunit 11): involved in, IEA
- PTGER1 (prostaglandin E receptor 1): involved in, IEA

Further genes annotated to more specific terms (5):
CHRNA3, CHRNA7, CHRNB2, CHRNB4, TACR1
